DNA-binding transcription repressor activity, RNA polymerase II-specific (GO:0001227)
Gallus gallus, miEAA, GO Annotations indirect mature

microRNAs (2):
- gga-miR-9-5p
- gga-miR-128-3p
